Disease: autosomal dominant intellectual developmental disorder 3
Species: Xenopus tropicalis
Database: Alliance of Genome Resources disease annotations
Description: An autosomal dominant intellectual developmental disorder that has material basis in an autosomal dominant mutation of the CDH15 gene on chromosome 16q24.3.
Identifier: DOID:0070033
Synonyms: autosomal dominant mental retardation 3; autosomal dominant non-syndromic intellectual disability 3; CDH15-RELATED CONDITION; INTELLECTUAL DISABILITY, AUTOSOMAL DOMINANT 3; MRD3
Parent terms: is a autosomal dominant intellectual developmental disorder
Evidence codes: IEA electronic annotation

Associated genes (1):
- cdh15 (cadherin 15): implicated via orthology, IEA based on CDH15 (Hsa)
